# sodium-dependent multivitamin transmembrane transporter activity

Organism: Rattus norvegicus
Source: Gene Ontology annotations
Aspect: molecular function
Evidence codes: IBA biological aspect of ancestor; IDA direct assay; IEA electronic annotation; ISO sequence orthology

Enables the transfer of a solute or solutes from one side of a membrane to the other according to the reaction: multivitamin(out) + Na+(out) = multivitamin(in) + Na+(in). Multivitamins include pantothenate, biotin and lipoate.

Genes annotated directly (1):
- Slc5a6 (solute carrier family 5 member 6): enables, IDA PMID:9516450; IBA; IEA; ISO

Identifier: GO:0008523
Parent terms: is a solute:sodium symporter activity; is a vitamin transmembrane transporter activity
